Organism: Homo sapiens
Source: Harmonizome dataset HMDB Metabolites of Enzymes
Set type: metabolite
Association: protein-metabolite associations by manual literature curation
Measurement: association by literature curation

Genes (34):
- CD36 (CD36 molecule (CD36 blood group))
- PNLIPRP1 (pancreatic lipase related protein 1)
- APOB (apolipoprotein B)
- MOGAT2 (monoacylglycerol O-acyltransferase 2)
- LIPA (lipase A, lysosomal acid type)
- MGLL (monoglyceride lipase)
- CPT1B (carnitine palmitoyltransferase 1B)
- SLC27A1 (solute carrier family 27 member 1)
- APOE (apolipoprotein E)
- CPT1A (carnitine palmitoyltransferase 1A)
- LIPG (lipase G, endothelial type)
- CETP (cholesteryl ester transfer protein)
- CES1 (carboxylesterase 1)
- LIPC (lipase C, hepatic type)
- CPT2 (carnitine palmitoyltransferase 2)
- MTTP (microsomal triglyceride transfer protein)
- PNLIP (pancreatic lipase)
- MOGAT3 (monoacylglycerol O-acyltransferase 3)
- LPL (lipoprotein lipase)
- LIPF (lipase F, gastric type)
- APOA1 (apolipoprotein A1)
- LIPE (lipase E, hormone sensitive type)
- CEL (carboxyl ester lipase)
- APOC3 (apolipoprotein C3)
- PNPLA4 (patatin like domain 4, phospholipase and triacylglycerol lipase)
- APOA5 (apolipoprotein A5)
- MOGAT1 (monoacylglycerol O-acyltransferase 1)
- PNLIPRP2 (pancreatic lipase related protein 2 (gene/pseudogene))
- APOA4 (apolipoprotein A4)
- P4HB (prolyl 4-hydroxylase subunit beta)
- PLB1 (phospholipase B1)
- DGAT1 (diacylglycerol O-acyltransferase 1)
- PNPLA3 (patatin like domain 3, 1-acylglycerol-3-phosphate O-acyltransferase)
- DGAT2 (diacylglycerol O-acyltransferase 2)

Gene list: TG(18:3(6Z,9Z,12Z)/20:4(8Z,11Z,14Z,17Z)/20:5(5Z,8Z,11Z,14Z,17Z))
Link: http://www.hmdb.ca/metabolites/HMDB53205
